# negative regulation of mitotic nuclear division (GO:0045839)

Organism: Mus musculus
Source: miEAA, GO Annotations indirect mature

microRNAs (30):
mmu-miR-466m-3p, mmu-miR-758-3p, mmu-miR-340-5p, mmu-miR-466a-3p, mmu-miR-106b-5p, mmu-miR-466c-3p, mmu-miR-466f-3p, mmu-miR-181a-5p, mmu-miR-466p-3p, mmu-miR-216a-5p, mmu-miR-1843a-5p, mmu-miR-494-3p, mmu-miR-466i-3p, mmu-miR-338-3p, mmu-miR-466d-3p, mmu-miR-223-3p, mmu-miR-362-3p, mmu-miR-329-3p, mmu-miR-466n-3p, mmu-miR-297b-3p, mmu-miR-1b-5p, mmu-miR-20a-5p, mmu-miR-467g, mmu-miR-125b-1-3p, mmu-miR-466o-3p,
mmu-miR-124-3p, mmu-miR-466e-3p, mmu-miR-466b-3p, mmu-miR-17-5p, mmu-miR-669m-3p
